# otic vesicle morphogenesis

Organism: Danio rerio
Source: Gene Ontology annotations
Aspect: biological process
Evidence codes: IGI genetic interaction; IMP mutant phenotype

The process in which the anatomical structures of the otic vesicle are generated and organized. The otic vesicle is a transient embryonic structure formed during development of the vertebrate inner ear.

Genes annotated directly (7):
- shrprbck1r (sharpin and rbck1 related): acts upstream of or within, IMP PMID:20956555
- dlx4b (distal-less homeobox 4b): acts upstream of or within, IGI with ZFIN:ZDB-GENO-180223-3 PMID:28751305
- cul4a (cullin 4A): acts upstream of or within, IMP PMID:20223979
- dlx3b (distal-less homeobox 3b): acts upstream of or within, IGI with ZFIN:ZDB-GENO-180223-3 PMID:28751305
- nfe2 (nuclear factor, erythroid 2): acts upstream of or within, IMP PMID:24298298
- sharpin (SHANK-associated RH domain interacting protein): acts upstream of or within, IMP PMID:20956555
- crbn (cereblon): acts upstream of or within, IMP PMID:20223979

Further genes annotated to more specific terms (16):
- pax8 (paired box 8)
- cep290 (centrosomal protein 290)
- gata3 (GATA binding protein 3)
- fgf8a (fibroblast growth factor 8a)
- smad5 (SMAD family member 5)
- stm (starmaker)
- hnf1ba (HNF1 homeobox Ba)
- sox3 (SRY-box transcription factor 3)
- msx2b (muscle segment homeobox 2b)
- msx1b (muscle segment homeobox 1b)
- chrd (chordin)
- sox9a (SRY-box transcription factor 9a)
- tfap2a (transcription factor AP-2 alpha)
- fsta (follistatin a)
- msx3 (muscle segment homeobox 3)
- fgf3 (fibroblast growth factor 3)

Identifier: GO:0071600
Parent terms: is a inner ear morphogenesis; is a embryonic organ morphogenesis; is a epithelial tube morphogenesis; part of otic vesicle development
Child terms with annotated genes: otic vesicle formation (18)
